Macaca mulatta: curated Gene Ontology annotations (part 1 of 8)
Source: UniProt-GOA
Evidence codes: EXP inferred from experiment; IDA direct assay; IEP expression pattern; IMP mutant phenotype; IPI physical interaction; ISS sequence or structural similarity; NAS non-traceable author statement; TAS traceable author statement

BAX complex (cellular component, GO:0097144)
- BAX (Apoptosis regulator BAX): part of, ISS

BLOC-1 complex (cellular component, GO:0031083)
- SNAP25 (Synaptosomal-associated protein 25): colocalizes with, ISS

BRCA1-BARD1 complex (cellular component, GO:0031436)
- BRCA1 (Breast cancer type 1 susceptibility protein homolog): part of, ISS

BRCA2-MAGE-D1 complex (cellular component, GO:0033593)
- KIR1D (Immunoglobulin-like beta-sandwich domain-containing protein): part of, ISS

Bcl-2 family protein complex (cellular component, GO:0097136)
- BAX: part of, ISS

GABA-A receptor complex (cellular component, GO:1902711)
- GABRB2 (Gamma-aminobutyric acid receptor subunit beta-2): part of, ISS

GABA-ergic synapse (cellular component, GO:0098982)
- GABBR1 (Gamma-aminobutyric acid type B receptor subunit 1): is active in, IDA (part of globus pallidus) PMID:15749345
- CHRM1 (Muscarinic acetylcholine receptor): is active in, IDA (part of cerebral cortex) PMID:32197063

Golgi apparatus (cellular component, GO:0005794)
- OPTN (Optineurin): located in, ISS
- PCSK9 (Proprotein convertase subtilisin/kexin type 9): located in, ISS
- TLR2 (Toll-like receptor 2): located in, ISS
- PLSCR1 (Phospholipid scramblase): located in, ISS
- GPER1 (G protein-coupled estrogen receptor 1): located in, ISS
- ADRB2 (Beta-2 adrenergic receptor): located in, ISS
- PDE2A3 (Phosphodiesterase): located in, ISS
- PROC (Vitamin K-dependent protein C): located in, ISS
- PRNP (Major prion protein): located in, ISS

Golgi membrane (cellular component, GO:0000139)
- NLRP3 (NACHT, LRR and PYD domains-containing protein 3): located in, ISS
- EGFR (Epidermal growth factor receptor): located in, ISS

Golgi-associated vesicle (cellular component, GO:0005798)
- APP (Amyloid-beta precursor protein): located in, ISS

MLL1 complex (cellular component, GO:0071339)
- PELP1 (Proline-, glutamic acid- and leucine-rich protein 1): part of, ISS

NLRP3 inflammasome complex (cellular component, GO:0072559)
- NLRP3: part of, ISS

P-body (cellular component, GO:0000932)
- TRIM5 (Tripartite motif-containing protein 5): located in, IDA PMID:22078707
- APOBEC3G (DNA dC->dU-editing enzyme APOBEC-3G): located in, ISS
- APOBEC3H (DNA dC->dU-editing enzyme APOBEC-3H): located in, ISS

PML body (cellular component, GO:0016605)
- PML (Protein PML): located in, ISS

PRC1 complex (cellular component, GO:0035102)
- RING1 (E3 ubiquitin-protein ligase RING1): part of, ISS

PTW/PP1 phosphatase complex (cellular component, GO:0072357)
- PPP1R10 (Serine/threonine-protein phosphatase 1 regulatory subunit 10): part of, ISS

PcG protein complex (cellular component, GO:0031519)
- RING1: part of, ISS

SMAD protein complex (cellular component, GO:0071141)
- HMGA2 (High mobility group AT-hook 2): part of, ISS

SNARE complex (cellular component, GO:0031201)
- SNAP25: part of, ISS
- VAMP2 (Vesicle-associated membrane protein 2): part of, ISS

T-tubule (cellular component, GO:0030315)
- KCNJ2 (Inward rectifier potassium channel 2): located in, ISS

U1 snRNP (cellular component, GO:0005685)
- SNRPC (U1 small nuclear ribonucleoprotein C): part of, ISS

U2-type post-mRNA release spliceosomal complex (cellular component, GO:0071008)
- TFIP11 (Tuftelin-interacting protein 11): part of, ISS

Z disc (cellular component, GO:0030018)
- NEBL (SH3 domain-containing protein): located in, ISS

acetylcholine-gated channel complex (cellular component, GO:0005892)
- CHRNA7 (Neuronal acetylcholine receptor subunit alpha-7): part of, ISS

acrosomal membrane (cellular component, GO:0002080)
- TEKT3 (Tektin): located in, ISS

acrosomal vesicle (cellular component, GO:0001669)
- CXADR (Ig-like domain-containing protein): located in, ISS

actin cytoskeleton (cellular component, GO:0015629)
- IQGAP1 (Ras GTPase-activating-like protein IQGAP1): colocalizes with, ISS (part of neuron)

actin filament (cellular component, GO:0005884)
- AIF1 (Allograft inflammatory factor 1): colocalizes with, ISS

adherens junction (cellular component, GO:0005912)
- AHI1 (Jouberin): located in, ISS
- CXADR: located in, ISS

alveolar lamellar body (cellular component, GO:0097208)
- LOC719235 (Napsin-A): located in, ISS
- CTSH (Pro-cathepsin H): located in, ISS

anchoring junction (cellular component, GO:0070161)
- DSTYK (Dual serine/threonine and tyrosine protein kinase): located in, ISS
- CXCR4 (C-X-C chemokine receptor type 4): located in, ISS

angiogenin-PRI complex (cellular component, GO:0032311)
- ANG (Angiogenin): part of, ISS

apical part of cell (cellular component, GO:0045177)
- C5AR1 (C5a anaphylatoxin chemotactic receptor 1): located in, ISS
- DPEP1 (Dipeptidase): located in, ISS
- TOMT (Transmembrane O-methyltransferase): located in, ISS

apical plasma membrane (cellular component, GO:0016324)
- RHCG (Ammonium transporter Rh type C): located in, ISS
- CYP4F11 (Cytochrome P450 family 4 subfamily F member 2): located in, ISS
- CTSK (Cathepsin K): located in, ISS
- ABCG2 (Broad substrate specificity ATP-binding cassette transporter ABCG2): located in, ISS
- DSTYK: located in, ISS
- CFTR (Cystic fibrosis transmembrane conductance regulator): located in, ISS
- HYAL2 (Hyaluronidase): located in, ISS
- CD34 (CD34 molecule): located in, ISS

apicolateral plasma membrane (cellular component, GO:0016327)
- CXADR: located in, ISS

axon (cellular component, GO:0030424)
- PRSS12 (Neurotrypsin): located in, ISS
- MME (Neprilysin): located in, ISS
- GPER1: located in, ISS
- OPRM1 (Mu-type opioid receptor): located in, ISS

axon terminus (cellular component, GO:0043679)
- GPER1: located in, ISS

axoneme (cellular component, GO:0005930)
- SPTBN5 (Spectrin beta, non-erythrocytic 5): located in, IDA PMID:23704327

basal plasma membrane (cellular component, GO:0009925)
- OMA1 (Tumor-associated calcium signal transducer 2): located in, ISS
- CD34: located in, ISS

basement membrane (cellular component, GO:0005604)
- ANG: located in, ISS

basolateral plasma membrane (cellular component, GO:0016323)
- RHCG: located in, ISS
- C5AR1: located in, ISS
- RHBG (Ammonium transporter Rh type B): located in, ISS
- DSTYK: located in, ISS
- CXADR: located in, ISS
- SLC22A6 (Major facilitator superfamily (MFS) profile domain-containing protein): located in, ISS
- CDH17 (Cadherin-17): located in, ISS (part of colon)
- MLC1 (Modulator of VRAC current 1): located in, ISS

bicellular tight junction (cellular component, GO:0005923)
- MAGI2 (Membrane-associated guanylate kinase, WW and PDZ domain-containing protein 2): located in, ISS
- ACTN1 (F-actin cross-linking protein): located in, ISS
- CXADR: located in, ISS
- TACSTD1 (Epithelial cell adhesion molecule): located in, ISS

blood microparticle (cellular component, GO:0072562)
- TGFB1 (Transforming growth factor beta-1 proprotein): located in, ISS

brush border (cellular component, GO:0005903)
- MME: located in, ISS
- MYO1B (Unconventional myosin-Ib): located in, ISS
- VCL (Vinculin): located in, ISS

brush border membrane (cellular component, GO:0031526)
- ABCG2: located in, ISS

calcineurin complex (cellular component, GO:0005955)
- PPP3CB (Serine/threonine-protein phosphatase): part of, ISS

canonical inflammasome complex (cellular component, GO:0061702)
- NLRP3: part of, ISS

caveola (cellular component, GO:0005901)
- MLC1: located in, ISS
- PTGIS (Prostacyclin synthase): located in, ISS

cell body (cellular component, GO:0044297)
- DPYSL3 (Amidohydrolase-related domain-containing protein): located in, ISS
- ACTG2 (Actin, cytoplasmic 1): located in, ISS (part of mesenchymal stem cell)
- ACTA2 (Actin, cytoplasmic 1): located in, ISS (part of mesenchymal stem cell)
- CXADR: located in, ISS
- ACTC1 (Actin, cytoplasmic 1): located in, ISS (part of mesenchymal stem cell)

cell leading edge (cellular component, GO:0031252)
- ACTN1: located in, ISS

cell periphery (cellular component, GO:0071944)
- MYO1B: located in, ISS
- APM1 (Adiponectin): located in, ISS

cell surface (cellular component, GO:0009986)
- SULF1 (Arylsulfatase): located in, ISS
- TGFB1: located in, ISS
- PCSK9: located in, ISS
- HCST (Hematopoietic cell signal transducer): located in, ISS
- Q8HXZ1 (Chemokine interleukin-8-like domain-containing protein): located in, ISS
- TYROBP (TYRO protein tyrosine kinase-binding protein): located in, ISS
- CD40LG (CD40 ligand): located in, ISS
- HPN (Serine protease hepsin): located in, ISS
- KLRK1 (NKG2-D type II integral membrane protein): located in, ISS
- LAMP3 (Lysosome-associated membrane glycoprotein 3): located in, ISS
- APM1: located in, ISS
- RAMP2 (Receptor activity-modifying protein 2): located in, ISS
- LRP4 (Low-density lipoprotein receptor-related protein 4): located in, ISS (part of neuron)

cell-cell contact zone (cellular component, GO:0044291)
- FLCN (Folliculin): colocalizes with, ISS
- PKP4 (Plakophilin 4): colocalizes with, ISS

cell-cell junction (cellular component, GO:0005911)
- AHI1: located in, ISS
- PKP4: located in, ISS
- HPN: located in, ISS (part of spiral ganglion neuron)

centriole (cellular component, GO:0005814)
- AHI1: located in, ISS

centrosome (cellular component, GO:0005813)
- TTC28 (Tetratricopeptide repeat protein 28): located in, IDA PMID:23036704
- AHI1: located in, ISS
- KIR1D: located in, ISS
- TP53 (Cellular tumor antigen p53): located in, ISS

cholinergic synapse (cellular component, GO:0098981)
- CHRNA7: is active in, IDA (part of neocortex) PMID:23818597; is active in, EXP (part of neocortex) PMID:23818597

chromatin (cellular component, GO:0000785)
- HMGB1 (High mobility group protein B1): located in, ISS
- PPP1R10: is active in, ISS; located in, ISS
- AR (Androgen receptor): located in, ISS
- HMGB2 (High mobility group protein B2): located in, ISS

chromosome (cellular component, GO:0005694)
- MDC1 (Mediator of DNA damage checkpoint protein 1): located in, ISS
- PPP1R10: located in, ISS
- BRCA1: located in, ISS
- KHDC3L (KH domain-containing protein 3): located in, ISS
- TNP2 (Nuclear transition protein 2): located in, ISS
- MYC (Myc proto-oncogene protein): located in, ISS
- PRM2 (Protamine-2): located in, ISS

ciliary basal body (cellular component, GO:0036064)
- AHI1: located in, ISS

cilium (cellular component, GO:0005929)
- AHI1: located in, ISS

cis-Golgi network (cellular component, GO:0005801)
- ANGEL1 (RNA 2',3'-cyclic phosphatase ANGEL1): located in, ISS
- GOLGA2 (Golgin subfamily A conserved domain-containing protein): located in, ISS

clathrin-coated vesicle (cellular component, GO:0030136)
- MLC1: NOT located in, ISS

cone photoreceptor outer segment (cellular component, GO:0120199)
- SLC24A4 (Sodium/calcium exchanger membrane region domain-containing protein): located in, IDA PMID:28650316

connexin complex (cellular component, GO:0005922)
- GJB2 (Gap junction beta-2 protein): part of, ISS

cyclin-dependent protein kinase holoenzyme complex (cellular component, GO:0000307)
- CCND1 (G1/S-specific cyclin-D1): part of, ISS

cytoplasm (cellular component, GO:0005737)
- STK4 (Serine/threonine-protein kinase 4): located in, ISS
- OAS1 (2'-5' oligoadenylate synthase): located in, ISS
- IL1A (Interleukin-1 alpha): located in, ISS
- TRIM5: located in, EXP PMID:17156811; located in, IMP PMID:25127057
- TGFB1: located in, ISS
- CHI3L1 (Chitinase-3-like protein 1): located in, ISS
- TFE3 (BHLH domain-containing protein): located in, ISS
- EIF4E (Eukaryotic translation initiation factor 4E): located in, ISS
- ACTG2: located in, ISS (part of mesenchymal stem cell)
- AANAT (Serotonin N-acetyltransferase): located in, ISS
- MAGI2: located in, ISS
- FLCN: located in, ISS
- PCSK9: located in, ISS
- EPHA4 (receptor protein-tyrosine kinase): located in, ISS
- AIF1: located in, ISS
- ARHGEF15 (Rho guanine nucleotide exchange factor 15): located in, ISS
- TOMT: located in, ISS
- PPARG (Peroxisome proliferator-activated receptor gamma): located in, ISS
- CYP4F11: located in, ISS
- LRRC51 (Leucine-rich repeat-containing protein 51): located in, ISS
- APOBEC3G: located in, IDA PMID:21835787; located in, ISS
- MME: located in, ISS
- EIF4G1 (Eukaryotic translation initiation factor 4 gamma 1 isoform 5): located in, ISS
- APOBEC3H: located in, IDA PMID:18779051; located in, IDA PMID:21835787
- SNCA (Alpha-synuclein): located in, ISS
- FBP1 (Fructose-1,6-bisphosphatase 1): located in, ISS
- SPOCK1 (Testican-1): located in, ISS
- CYP1A1 (Cytochrome P450 1A1): located in, ISS
- GAS2L2 (Growth arrest specific 2 like 2): located in, ISS
- HSPB8 (Heat shock protein beta-8): located in, ISS
- PKP4: located in, ISS
- EIF2S1 (Eukaryotic translation initiation factor 2 subunit 1): located in, ISS
- GPER1: located in, ISS
- LILRB1 (Ig-like domain-containing protein): located in, ISS
- MYO1B: located in, ISS
- ACTA2: located in, ISS (part of mesenchymal stem cell)
- RNF39 (RING finger protein 39): located in, ISS
- NLRP3: located in, ISS
- MTMR1 (phosphatidylinositol-3,5-bisphosphate 3-phosphatase): located in, ISS
- PELP1: located in, ISS
- CRH (Corticoliberin): located in, IDA (part of pancreas) PMID:6340106
- DSTYK: located in, ISS
- CLEC3B (C-type lectin domain-containing protein): located in, ISS
- BRCA1: located in, ISS
- CXADR: located in, ISS
- AR: located in, ISS
- CA1 (Carbonic anhydrase 1): located in, ISS
- NR1I3 (Nuclear receptor subfamily 1 group I member 3): located in, ISS
- HPN: located in, ISS
- ZNHIT3 (Zinc finger HIT domain-containing protein 3): located in, ISS
- KHDC3L: located in, ISS
- ANG: is active in, ISS
- STAT1 (Signal transducer and activator of transcription): located in, ISS
- SOD1 (Superoxide dismutase [Cu-Zn]): located in, ISS
- MYC: located in, ISS
- FNIP2 (UDENN FNIP1/2-type domain-containing protein): located in, ISS
- MIF (Macrophage migration inhibitory factor): located in, ISS
- GAS2L1 (GAS2-like protein 1 isoform a): located in, ISS
- AKR1C1 (NADP-dependent oxidoreductase domain-containing protein): located in, ISS
- SNAP25: located in, ISS
- PPIA (Peptidyl-prolyl cis-trans isomerase A): located in, ISS
- HPGD (15-hydroxyprostaglandin dehydrogenase [NAD(+)]): located in, ISS
- NR0B1 (Nuclear receptor subfamily 0 group B member 1): located in, ISS
- PRXL2B (Prostamide/prostaglandin F synthase): located in, ISS (part of motor neuron; part of ventral root of spinal cord; part of glial cell; part of spinal cord; part of dorsal horn of spinal cord) PMID:18006499
- GAS6 (Growth arrest-specific protein 6): located in, ISS
- MYD88 (Myeloid differentiation primary response protein MyD88): located in, ISS
- CRIP1 (Cysteine-rich protein 1): located in, ISS
- EGFR: located in, ISS
- TRIM15 (E3 ubiquitin-protein ligase TRIM15): located in, ISS
- GSTP1 (Glutathione S-transferase P): located in, ISS
- CCL3 (C-C motif chemokine 3): located in, ISS
- PDE2A3: located in, IDA PMID:19506089
- MT1E (Metallothionein): located in, ISS
- SRY (Sex-determining region Y protein): located in, ISS
- BGLAP (Osteocalcin): located in, ISS
- RAMP2: located in, ISS
- TP53: located in, ISS
- MT1G (Metallothionein): located in, ISS
- CD34: located in, ISS
- CRYAA (Alpha-crystallin A chain): located in, ISS
- FNIP1 (UDENN FNIP1/2-type domain-containing protein): located in, ISS
- HMGB2: located in, ISS
- MAPT (Microtubule-associated protein tau): located in, ISS
- MLC1: located in, ISS
- MX1 (Interferon-induced GTP-binding protein Mx1): located in, ISS
- ACTC1: located in, ISS (part of mesenchymal stem cell)
- TRAF6 (TNF receptor-associated factor 6): located in, ISS
- BDNF (Neurotrophic factor BDNF precursor form): located in, ISS

cytoplasmic lattice (cellular component, GO:0140095)
- KHDC3L: is active in, ISS

cytoplasmic ribonucleoprotein granule (cellular component, GO:0036464)
- TRIM5: located in, IDA PMID:20357094

cytoplasmic side of plasma membrane (cellular component, GO:0009898)
- PKP4: located in, ISS

cytoplasmic vesicle (cellular component, GO:0031410)
- RHCG: located in, ISS
- C5AR1: located in, ISS
- APP: located in, ISS
- HYAL1 (Hyaluronidase): located in, ISS
- HTR2A (5-hydroxytryptamine receptor 2A): located in, ISS
- SOD1: located in, ISS
- HYAL2: located in, ISS
- MLC1: located in, ISS

cytoplasmic vesicle membrane (cellular component, GO:0030659)
- GPER1: located in, ISS
- LAMP3: located in, ISS
- GABRB2: located in, ISS

cytoskeleton (cellular component, GO:0005856)
- ACTG1 (Actin, cytoplasmic 1): located in, ISS
- PKP4: located in, ISS
- LOC705671 (Actin, cytoplasmic 1): located in, ISS

cytosol (cellular component, GO:0005829)
- PPM1F (Protein phosphatase 1F): located in, ISS
- IL1A: located in, ISS
- BAX: located in, ISS
- DPYSL3: located in, ISS
- ANGEL1: located in, ISS
- AIF1: located in, ISS
- DNM1L (Dynamin-1-like protein): located in, ISS
- PLSCR1: located in, ISS
- SNCA: located in, ISS
- CYCS (Cytochrome c): located in, ISS
- SIRT5 (NAD-dependent protein deacylase sirtuin-5, mitochondrial): located in, ISS
- EIF4EBP1 (Eukaryotic translation initiation factor 4E binding protein 1): located in, ISS
- SOD1: located in, ISS
- HYAL2: located in, ISS
- CTSH: located in, ISS
- PPIA: located in, ISS
- CCL3: located in, ISS
- PDE2A3: located in, ISS
- RIPK3 (Receptor-interacting serine/threonine-protein kinase 3): located in, ISS

cytosolic ribosome (cellular component, GO:0022626)
- APOD (Apolipoprotein D): located in, ISS

dendrite (cellular component, GO:0030425)
- NLGN4X (Neuroligin-4, X-linked): located in, ISS
- ARHGEF15: located in, ISS
- NLGN3 (Neuroligin-3): located in, ISS
- MME: located in, ISS
- GPER1: located in, ISS
- OPRM1: located in, ISS
- APOD: located in, ISS
- CHRNA7: located in, ISS
- MAPT: located in, ISS
- LRP4: located in, ISS

dendrite cytoplasm (cellular component, GO:0032839)
- SOD1: located in, ISS

dendritic shaft (cellular component, GO:0043198)
- GPER1: located in, ISS

dendritic spine (cellular component, GO:0043197)
- DRD1 (D(1A) dopamine receptor): located in, ISS

dendritic spine head (cellular component, GO:0044327)
- GPER1: located in, ISS

dendritic spine membrane (cellular component, GO:0032591)
- GPER1: located in, ISS

dense body (cellular component, GO:0097433)
- ACTG1: located in, ISS
- ACTN1: located in, ISS
- LOC705671: located in, ISS

dense core granule (cellular component, GO:0031045)
- ECRG4 (ECRG4 augurin): located in, ISS (part of pancreatic endocrine cell) PMID:17284679

desmosome (cellular component, GO:0030057)
- PKP4: located in, ISS

early endosome (cellular component, GO:0005769)
- APP: part of, ISS; located in, ISS
- PCSK9: located in, ISS
- GPER1: located in, ISS
- CFTR: located in, ISS
- ADRB1 (Beta-1 adrenergic receptor): located in, ISS
- ADRB2: located in, ISS
- CXCR4: located in, ISS
- MLC1: located in, ISS

early endosome membrane (cellular component, GO:0031901)
- CFTR: located in, ISS
- LAMP3: located in, ISS

endocytic vesicle (cellular component, GO:0030139)
- ANG: located in, ISS
- HYAL2: located in, ISS

endomembrane system (cellular component, GO:0012505)
- SLC6A4 (Sodium-dependent serotonin transporter): located in, ISS
- TAAR1 (Trace amine-associated receptor 1): located in, ISS

endoplasmic reticulum (cellular component, GO:0005783)
- SULF1: located in, ISS
- CHI3L1: located in, ISS
- ANGEL1: located in, ISS
- PCSK9: located in, ISS
- TOMT: located in, ISS
- GPER1: located in, ISS
- ATP10B (Phospholipid-transporting ATPase): located in, ISS
- NLRP3: located in, ISS
- APM1: located in, ISS
- PRXL2B: located in, ISS (part of motor neuron; part of ventral root of spinal cord; part of glial cell; part of spinal cord; part of dorsal horn of spinal cord) PMID:18006499
- CDS1 (Phosphatidate cytidylyltransferase): located in, ISS
- PDE2A3: located in, ISS
- ELOVL4 (Very long chain fatty acid elongase 4): located in, ISS
- PROC: located in, ISS
- LYNX1 (Ly-6/neurotoxin-like protein 1): located in, ISS
- TP53: located in, ISS
- MLC1: located in, ISS
- PTGIS: located in, ISS

endoplasmic reticulum membrane (cellular component, GO:0005789)
- CANX (Calnexin): located in, ISS
- BAX: located in, ISS
- DRD1: located in, ISS
- CYP17A1 (Steroid 17-alpha-hydroxylase/17,20 lyase): located in, ISS
- CYP1A1: located in, ISS
- CFTR: located in, ISS
- HPN: located in, ISS
- TYRO3 (Tyrosine-protein kinase receptor TYRO3): located in, ISS
- TAAR1: located in, ISS
- EGFR: located in, ISS
- CDS1: located in, ISS
- ELOVL4: located in, ISS
- CYP2E1 (Cytochrome P450 2E1): located in, ISS
- FMO3 (Flavin-containing monooxygenase 3): located in, ISS

endoplasmic reticulum-endosome membrane contact site (cellular component, GO:0140284)
- STARD3 (StAR-related lipid transfer protein 3): located in, ISS

endosome (cellular component, GO:0005768)
- FLOT1 (Flotillin-1): located in, ISS
- OPRM1: located in, ISS
- EGFR: located in, ISS
- MLC1: located in, ISS

endosome membrane (cellular component, GO:0010008)
- SLC6A4: located in, ISS
- EGFR: located in, ISS

euchromatin (cellular component, GO:0000791)
- PELP1: located in, ISS

exocytic vesicle (cellular component, GO:0070382)
- DPYSL3: colocalizes with, ISS

external side of plasma membrane (cellular component, GO:0009897)
- drb1 (Ig-like domain-containing protein): located in, ISS
- LILRB1: located in, ISS
- THY1 (Thy-1 membrane glycoprotein): located in, ISS
- CD34: located in, ISS
- CCR5 (C-C chemokine receptor type 5): located in, ISS

extracellular exosome (cellular component, GO:0070062)
- APOE (Apolipoprotein E): located in, ISS

extracellular matrix (cellular component, GO:0031012)
- TGFB3 (Transforming growth factor beta): located in, ISS
- TGFB2 (Transforming growth factor beta): located in, ISS
- APOE: located in, ISS

extracellular region (cellular component, GO:0005576)
- SULF1: located in, ISS
- CGA (Glycoprotein hormones alpha chain): located in, ISS
- CCL17 (C-C motif chemokine 17): located in, ISS
- DEFB4A (Defensin beta 4A): located in, ISS
- IL1A: located in, ISS
- DEFB118 (Defensin beta 118): located in, EXP PMID:11564719
- RNASE6 (Ribonuclease K6): located in, ISS
- TGFB1: located in, ISS
- CHI3L1: located in, ISS
- CAMP (Cathelicidin antimicrobial peptide): located in, ISS
- DPYSL3: located in, ISS
- CCL2 (C-C motif chemokine 2): located in, ISS
- IL10 (Interleukin-10): located in, ISS
- MSTN (Growth/differentiation factor 8): located in, ISS
- P82319 (Defensin alpha 4): located in, ISS
- SFTPA1 (Pulmonary surfactant-associated protein A): located in, ISS
- CKM (Creatine kinase M-type): located in, ISS
- HYAL1: located in, ISS
- DEFB1 (Beta-defensin 1): located in, ISS
- GNRH2 (Progonadoliberin-2): located in, ISS
- IFNG (Interferon gamma): located in, ISS
- GAST (Gastrin): located in, ISS
- APOC1B (Apolipoprotein C-I, basic form): located in, ISS
- TGFB2: located in, ISS
- TIMP1 (Metalloproteinase inhibitor 1): located in, ISS
- SNCA: located in, ISS
- Q8HXZ1: located in, ISS
- SPOCK1: located in, ISS
- REN (Renin): located in, ISS
- CTSK: located in, ISS
- IGFBP2 (Insulin-like growth factor-binding protein 2): located in, ISS
- IBSP (Integrin-binding sialoprotein): located in, ISS
- NLRP3: located in, ISS
- GHR (Growth hormone receptor): located in, ISS
- ECRG4: located in, ISS (produced by pancreatic endocrine cell) PMID:17284679
- LOC719235: located in, ISS
- SFRP4 (Secreted frizzled-related protein 4): located in, ISS
- CLEC3B: located in, ISS
- CD40LG: located in, ISS
- LEP (Leptin): located in, ISS
- ANG: located in, ISS
- IL5 (Interleukin-5): located in, ISS
- IL1B (Interleukin-1 beta): located in, ISS
- APM1: located in, ISS
- APOE: located in, ISS
- ASIP (Agouti-signaling protein): located in, ISS
- CTSH: located in, ISS
- MIF: located in, ISS
- CCL11 (Eotaxin): located in, ISS
- KISS1 (Metastasis-suppressor KiSS-1): located in, ISS
- PPIA: located in, ISS
- NPY (Pro-neuropeptide Y): located in, ISS
- GAS6: located in, ISS
- PTGDS (Prostaglandin-H2 D-isomerase): located in, ISS
- ADGRG1 (Adhesion G protein-coupled receptor G1): located in, ISS
- CCL3: located in, ISS
- APOA1 (Apolipoprotein A-I): located in, ISS
- GNRH1 (Progonadoliberin-1): located in, ISS
- PROC: located in, ISS
- BGLAP: located in, ISS
- APOD: located in, ISS
- FCGR3A (Low affinity immunoglobulin gamma Fc region receptor III-A): located in, ISS
- HMGB2: located in, ISS
- IL12A (Interleukin-12 subunit alpha): located in, ISS
- MAPT: located in, ISS
- SLURP2 (Secreted Ly-6/uPAR domain-containing protein 2): located in, ISS
- IL6 (Interleukin-6): located in, ISS
- BDNF: located in, ISS
- APOC1A (Apolipoprotein C-I, acidic form): located in, ISS
- PPY (Pancreatic polypeptide): located in, ISS

extracellular vesicle (cellular component, GO:1903561)
- APOE: located in, ISS

filamentous actin (cellular component, GO:0031941)
- DPYSL3: part of, ISS

filopodium (cellular component, GO:0030175)
- ACTG2: located in, ISS (part of mesenchymal stem cell)
- MYO1B: located in, ISS
- ACTA2: located in, ISS (part of mesenchymal stem cell)
- CXADR: located in, ISS
- ACTC1: located in, ISS (part of mesenchymal stem cell)

focal adhesion (cellular component, GO:0005925)
- SLC6A4: located in, ISS
- ACTG1: located in, ISS
- ACTN1: located in, ISS
- PXN (Paxillin): located in, ISS
- LOC705671: located in, ISS
- MYH9 (Myosin-9): colocalizes with, ISS
- GSN (Gelsolin): colocalizes with, ISS

follicle-stimulating hormone complex (cellular component, GO:0016914)
- CGA: part of, ISS

glial limiting end-foot (cellular component, GO:0097451)
- ADGRG1: located in, ISS

glomerular endothelium fenestra (cellular component, GO:0036053)
- CD34: part of, ISS

glutamatergic synapse (cellular component, GO:0098978)
- CHRM2 (Muscarinic acetylcholine receptor): is active in, IDA (part of cerebral cortex) PMID:8389473
- GRIK1 (Glutamate receptor): is active in, IDA (part of retina) PMID:24872565; is active in, EXP (part of retina) PMID:24872565
- ARHGEF2 (Rho guanine nucleotide exchange factor 2): is active in, IDA (part of neocortex) PMID:18399541
- GPER1: is active in, IDA (part of neocortex) PMID:26941383
- KCNQ2 (Potassium voltage-gated channel subfamily Q member 2): is active in, IDA (part of cerebral cortex) PMID:32197063
- KCNQ5 (Potassium voltage-gated channel subfamily Q member 5): is active in, IDA (part of cerebral cortex) PMID:32197063
- GABBR1: is active in, IDA (part of globus pallidus) PMID:15749345
- CHRM1: is active in, IDA (part of cerebral cortex) PMID:32197063
- PSEN1 (Presenilin): is active in, IDA (part of brain) PMID:9045726
- KCNQ3 (Potassium voltage-gated channel subfamily Q member 3): is active in, IDA (part of cerebral cortex) PMID:32197063
- CHRNA7: is active in, IDA (part of neocortex) PMID:23818597; is active in, EXP (part of neocortex) PMID:23818597

granular component (cellular component, GO:0001652)
- CLEC3B: located in, ISS

growth cone (cellular component, GO:0030426)
- DPYSL3: located in, ISS
- THY1: located in, ISS
- CXADR: located in, ISS

high-density lipoprotein particle (cellular component, GO:0034364)
- APOE: part of, ISS

hyaluranon cable (cellular component, GO:0036117)
- HYAL1: located in, ISS

inner dense plaque of desmosome (cellular component, GO:0090637)
- ACTN1: located in, ISS
- VCL: located in, ISS

intercalated disc (cellular component, GO:0014704)
- CXADR: located in, ISS

intercellular bridge (cellular component, GO:0045171)
- CD34: located in, ISS

intermediate-density lipoprotein particle (cellular component, GO:0034363)
- APOE: part of, ISS

interphase microtubule organizing center (cellular component, GO:0031021)
- NLRP3: located in, ISS

intracellular membrane-bounded organelle (cellular component, GO:0043231)
- CYP4F11: located in, ISS

keratin filament (cellular component, GO:0045095)
- GPER1: located in, ISS

lamellipodium (cellular component, GO:0030027)
- DPYSL3: located in, ISS
- ACTG2: located in, ISS (part of mesenchymal stem cell)
- AIF1: located in, ISS
- ACTN1: located in, ISS
- ACTA2: located in, ISS (part of mesenchymal stem cell)
- ACTC1: located in, ISS (part of mesenchymal stem cell)

late endosome (cellular component, GO:0005770)
- PCSK9: located in, ISS
- INSR (Insulin receptor): located in, ISS
- CXCR4: located in, ISS

late endosome membrane (cellular component, GO:0031902)
- STARD3: located in, ISS

lateral plasma membrane (cellular component, GO:0016328)
- ACTN1: located in, ISS
- OMA1: located in, ISS
- TACSTD1: located in, ISS

leading edge membrane (cellular component, GO:0031256)
- ADGRE2 (Adhesion G protein-coupled receptor E2): located in, ISS

lipid droplet (cellular component, GO:0005811)
- TRAF6: located in, ISS

low-density lipoprotein particle (cellular component, GO:0034362)
- APOE: part of, ISS

lysosomal membrane (cellular component, GO:0005765)
- LAMP3: located in, ISS

lysosome (cellular component, GO:0005764)
- RNASE6: located in, ISS
- PCSK9: located in, ISS
- HYAL1: located in, ISS
- CTSK: located in, ISS
- LOC719235: located in, ISS
- IL1B: located in, ISS
- HYAL2: located in, ISS
- CTSH: located in, ISS
- INSR: located in, ISS
- CD34: located in, ISS
- CXCR4: located in, ISS
- MLC1: located in, ISS

mediator complex (cellular component, GO:0016592)
- MED1 (Mediator of RNA polymerase II transcription subunit 1): part of, ISS
